# receptor-mediated endocytosis

Organism: Homo sapiens
Source: Harmonizome dataset GO Biological Process Annotations 2025
Set type: biological process
Association: gene-biological process associations from curated gene annotations
Measurement: association by literature curation

An endocytosis process in which cell surface receptors ensure specificity of transport. A specific receptor on the cell surface binds tightly to the extracellular macromolecule (the ligand) that it recognizes; the plasma-membrane region containing the receptor-ligand complex then undergoes endocytosis, forming a transport vesicle containing the receptor-ligand complex and excluding most other plasma-membrane proteins. Receptor-mediated endocytosis generally occurs via clathrin-coated pits and vesicles. (Gene Ontology, GO_0006898)

Genes (137):
ENTREP1 CXCR2 ADM DNAJC6 RALA CLTC ITCH STON2 SNCA CLTB FOLR2 WASF1 ITGB1 CTSL AP2A2 LMBRD1 DAB2 MICALL1 FCHO2 ACKR3 MX1 AP1S1 STAB2 GRK4 SFTPD
CXCR1 RAB9B ADRB3 LRP1B SNAP91 CAV2 CLN3 CALCRL ASGR1 ADRB2 ITGB2 RAB5A RAB15 GAK MAGI2 FNBP1L ACE2 DNAJC13 FCHSD2 CUBN FCHO1 GHR TFRC MX2 CLEC4M
INPP5F DNM2 LDLRAP1 GRK3 LDLR PLXNB2 AMN RAMP2 RAB31 NLGN3 SCARF1 M6PR RAMP1 DNM3 VLDLR TPCN2 REPS1 PI4KB PLA2R1 RNASEK CD36 CLEC9A IGF2R SNX9 NEDD4L
CTTN GRB2 GPR107 MARCO CLTA DMBT1 TMEM108 APOE AP2B1 GRK2 LDLRAD3 LRP2 SCYL2 DLL1 GAS7 RABEPK SYK CD9 PICALM HGS CD81 AP2M1 LILRB4 STAB1 ARHGAP27
INSR DNM1 PIP5K1C RAB9A PIKFYVE NEDD4 HIP1R SORL1 CXCL16 CAV1 SCARB2 CANX TFR2 LILRB1 CALCA C1D AP2S1 FCGR2B MRC1 AP2A1 EPS15 DPP4 LMBR1L ITGAM CXCL8
SNX1 RAMP3 HSPG2 FCER1G PDLIM7 MSR1 PPT1 ARRB2 RALB LRP3 STON1 CLTCL1

Link: http://amigo.geneontology.org/amigo/term/GO:0006898
